Organism: Mus musculus
Source: Alliance of Genome Resources curated wild-type expression
Aspect: anatomical structure

Genes expressed here (15):
- Itgav (integrin alpha V): (TS20, RNA in situ) PMID:8834471
- Tfap2b (transcription factor AP-2 beta): (TS20, RNA in situ) PMID:33460639
- Bmp4 (bone morphogenetic protein 4): (TS20, RNA in situ) PMID:22629441
- Inhba (inhibin beta-A): (TS20, RNA in situ) PMID:22629441
- Klk4 (kallikrein related-peptidase 4 (prostase, enamel matrix, prostate)): (TS20, RT-PCR) PMID:34722506
- Shh (sonic hedgehog signaling molecule): (TS20, RNA in situ) PMID:22629441; (TS20, RNA in situ) PMID:19141669
- Cxcl14 (C-X-C motif chemokine ligand 14): (TS20, RT-PCR) PMID:34722506
- Zfp618 (zinc finger protein 618): (TS20, RNA in situ) PMID:34722506; (TS20, RT-PCR) PMID:34722506
- Tfap2a (transcription factor AP-2, alpha): (TS20, RNA in situ) PMID:33460639
- Sostdc1 (sclerostin domain containing 1): (TS20, RNA in situ) PMID:19141669
- Bcl11b (B cell leukemia/lymphoma 11B): (TS20, immunohistochemistry) PMID:22629441
- Msx1 (msh homeobox 1): (TS20, RNA in situ) PMID:22629441
- Cdh2 (cadherin 2): (TS20, RT-PCR) PMID:34722506
- Gfra2 (glial cell line derived neurotrophic factor family receptor alpha 2): (TS20, RT-PCR) PMID:34722506
- Pax9 (paired box 9): (TS20, RNA in situ) PMID:22629441

Structure: early bud stage tooth
Identifier: EMAPA:38089
Parent terms: is a tooth bud
